Transcription factor: MAFF (MAF bZIP transcription factor F) (part 1 of 3)
Species: Homo sapiens
Database: UniBind robust binding sites
Method: ChIP-seq peaks with a well-placed motif match, within 1000 bases of a transcription start site; from most of the collection's experiments

Genes with a site, most supported first (6557):
GRHL3, RN7SL371P, AGO3, AL354702.2, GPBP1L1, NFIA, MIR760, HMGB3P10, RTCA, ENSG00000224616, HAO2, HAO2-IT1, RNVU1-19, AC253572.2, RNVU1-14, AC245014.3, RNVU1-6, ENSG00000233396, AC239799.2, RNVU1-21, MIR5087, RNVU1-27, CRTC2, AL162591.2, ENSG00000229961,
NUF2, RGS5, LOC127814295, IL10, RPS6KC1, ENSG00000270708, LBR, PARP1, ENSG00000213028, SPRTN, EXOC8, B3GALNT2, ENSG00000272865, ENSG00000289439, OR9H1, RNU6-889P, GDI2, AL596094.1, BEND7, AL157392.4, ENSG00000288893, AL450326.3, MIR3924, AIFM2, SEC24C,
LOC124902453, ABLIM1, EIF3A, ENSG00000289126, TIAL1, MCMBP, SLC39A13, CELF1, CCDC86, SLC3A2, BATF2, ENSG00000228286, RNA5SP344, CREBZF, SENCR, PRDM10, PRDM10-DT, CHD4, ENSG00000285238, CLEC7A, STYK1, RESF1, ENSG00000255760, TWF1, KMT2D,
KRT6C, PTGES3, MGAT4C, AC010196.1, IGF1, ALDH1L2, WASHC4, LOC196469, TRAFD1, MAP1LC3B2, ANAPC5, ENSG00000178882, ENSG00000279283, GOLGA3, AL354696.1, AL137781.1, BCL2L2, AL356756.1, ENSG00000258897, AL162511.1, MIA2, MIA2-AS1, ENSG00000214900, GALNT16, COX16,
SIPA1L1, NPC2, ISCA2, AF111167.1, ENSG00000289340, FOS, TSHR, ENSG00000287663, FRMD5, TRIM69, SLTM, Y_RNA, RNU6-667P, SRRM2-AS1, NAA60, ENSG00000263212, SULT1A1, MAZ, ALDOA, AC093512.1, SYNAGE, KATNB1, LOC388282, ENSG00000278862, WWOX,
WDR81, MIR22HG, TRPV3, FGF11, SNORD118, TMEM107, ENSG00000266824, BLMH, PSMD11, CCL8, RFFL, NKIRAS2, CLTC, AC091271.1, ENSG00000241913, ARSG, GRB2, MIR3678, MFSD11, MIR636, SEC14L1, SNHG20, SCARNA16, MIR6516, ENSG00000279570,
MAFG, MAFG-AS1, MILIP, SECTM1, TEX19, ENSG00000176912, MIR133A1HG, TTR, MRO, TCF4, ZNF414, AC010504.1, ENSG00000288919, MIR4531, AC026803.2, ADI1, LOC124907725, AC017053.1, ENSG00000236790, RNA5SP92, CCT4, LOXL3, DOK1, MAT2A, PARTICL,
ST3GAL5, KDM3A, CHMP3, BCL2L11, TMEM37, DARS1, DARS1-AS1, SPOPL, ENSG00000228043, LRP1B, GORASP2, SMARCAL1, ENSG00000235042, SCAND1, SNHG17, ENSG00000275958, BCAS1, MTG2, ENSG00000289537, CYYR1-AS1, ENSG00000235617, HIRA, SNAP29, PI4KA, IGLV6-57,
RHBDD3, EWSR1, Z82244.2, Z82244.1, PLA2G6, APOBEC3A, TAMM41, SH3BP5, AC006058.3, WDR6, DCP1A, RNU1-62P, NSUN3, DHFR2, RABL3, TOMM22P6, ENSG00000283625, ETV5, LINC02052, PCYT1A, SH3TC1, ENSG00000289849, PGCKA1, LINC01258, TEC,
LOC100419046, PF4V1, G3BP2, CXCL13, AFF1, SMARCAD1, SMARCAD1-DT, ELF2, IL15, AC092435.3, ENSG00000198948, ENSG00000251433, RPL36AP21, ENSG00000249557, SELENOP, SLC38A9, ENSG00000241991, PIK3R1, MARVELD2, POC5, AC123595.1, AC123595.2, ARRDC3-AS1, ENSG00000225165, LINC02215,
SNX24, MYOT, VTRNA1-1, ENSG00000292256, VTRNA1-2, VTRNA1-3, TAF7, ENSG00000288095, PCYOX1L, ENSG00000253618, CPEB4, SQSTM1, H4C2, H2AC6, H2BC4, ENSG00000291336, MDC1, TUBB, RNF5, AGPAT1, GPSM3, BRD2, AL645941.1, AL365205.3, GTPBP2,
GCLC, LAP3P1, ME1, CCNC, CDK19, CITED2, UTRN, SHPRH, PLEKHG1, SFT2D1, GPR146, LSM5, SEPTIN7, SEPTIN7-DT, GRB10, MAGI2, TMEM243, AC003991.1, ZNF3, MIR25, MIR93, MIR106B, ZCWPW1, MEPCE, CYREN,
OR2F2, ZNF862, PRKAG2, TDH-AS1, VPS37A, CNOT7, ENSG00000270255, LINC02153, ENSG00000253483, MCM4, PRKDC, RNU4-83P, ENSG00000253669, LINC00964, PCAT2, PUM3, ENSG00000289552, AL354977.1, DNAI1, FAM219A, TOMM5, ENSG00000256966, UBQLN1, UBQLN1-AS1, TXN,
LINC02846, GRIPAP1, ARHGEF9, MIR1468, FTX, HMGB1P32, AL035427.1, AL035427.2, ENSG00000230312, DNAAF6, OR1AA1P, RNU6-383P, LRRC47, PLEKHG5, RERE, ENO1, ENO1-AS1, MIR34AHG, AL354956.1, RNU6-777P, KAZN, SCARNA21B, ENSG00000290122, RN7SL304P, USP48,
ENSG00000285794, PITHD1, HMGCL, AUNIP, AL033528.2, RPS6KA1, FAM76A, AL020997.5, RNU6-176P, PHACTR4, ENSG00000284543, PTP4A2, AC114489.1, AGO1, STK40, OSCP1, ENSG00000235549, RNA5SP44, HEYL, NFYC, RN7SL326P, RIMKLA, P3H1, C1orf50, ENSG00000283580,
MED8, SZT2, LOC107984948, RPS8, AL592166.1, SNORD55, LINC01144, MMACHC, CCDC163, TMEM69, ENSG00000290466, CDKN2C, ENSG00000290102, TTC39A, NRDC, AL513218.2, GPX7, PATJ, GADD45A, ZRANB2, ZRANB2-DT, ENSG00000224493, RPL7P10, ENSG00000240520, DNASE2B,
LINC01555, CLCA4-AS1, ENSG00000267561, GBP6, ZNF326, ENSG00000228175, ENSG00000224093, BCAR3, AL049796.1, GCLM, FRRS1, AL450468.2, AHCYL1, ALX3, LRIF1, AL360270.3, CHI3L2, DENND2D, WDR77, ATP5PB, LRIG2, LRIG2-DT, BCAS2, CSDE1, TENT5C,
TENT5C-DT, PSMC1P12, BCL9, AL450992.3, S100A2, SLC39A1, SHC1, KHDC4, LOC124900449, PMF1, PMF1-BGLAP, BCAN-AS2, MRPL24, SPTA1, MPZ, ATF6, ATF6-DT, TMCO1, CREG1, ATP1B1, FIRRM, METTL18, FMO4, VAMP4, Z97198.1,
PRDX6-AS1, SLC9C2, TEX50, ENSG00000289432, OVAAL, MR1, ENSG00000232096, ENSG00000228918, LAMC1, PLA2G4A, LINC01036, ASPM, PTPRC, AC105941.1, ENSG00000229747, LINC00862, DDX59, DDX59-AS1, ENSG00000232296, ENSG00000235811, SYT2, CHIT1, LINC01353, IKBKE, RASSF5,
ENSG00000236911, LINC02608, AC092803.1, AC092803.4, EPRS1, ENSG00000213033, ENSG00000237193, C1orf198, RNU1-74P, COA6, COA6-AS1, ENSG00000286263, LNCATV, AL359921.2, OR2T10, LOC107984195, TAF3, CDC123, NUDT5, ENSG00000252438, MIR548Q, PRPF18, FAM107B, NPM1P30, LUZP4P1,
RN7SKP37, ENKUR, APBB1IP, ENSG00000234811, AL132657.1, BMS1, ENSG00000226808, ASAH2, AC069547.2, CSTF2T, CISD1, RPLP1P10, RHOBTB1, LINC00845, MIR1296, PSAP, ASCC1, ENSG00000231471, ANXA7, DUSP13B, ANXA11, GHITM, AL603756.1, AL138767.1, IDE,
KIF11, ARHGAP19, ARHGAP19-SLIT1, PI4K2A, ENTPD7, AL133353.1, SUFU, GSTO1, AL592546.3, CCDC186, MIR2110, AC063960.1, AL390236.1, AL162274.1, JAKMIP3, TALDO1, TSPAN4, CHID1, PRADX, C11orf40, OR10A3, ENSG00000255159, TMEM41B, LYVE1, LOC124902629,
ENSG00000289919, TEAD1, AC013549.4, PSMA1, ENSG00000256206, MIR6073, LDHA, UEVLD, SPTY2D1, SLC5A12, BBOX1, CCDC34, QSER1, CD59, ENSG00000284969, NAT10, ELF5, AL133330.1, ENSG00000279004, ALKBH3, ENSG00000246250, AMBRA1, CSTPP1, MADD, PSMC3,
RTN4RL2, SLC43A1, LOC100420122, ENSG00000255299, ENSG00000280010, MS4A12, BEST1, GANAB, TTC9C, NXF1, WDR74, RNU2-2, AP000753.1, PRDX5, TRMT112, SLC25A45, MALAT1, AP000769.2, MAP3K11, PCNX3, FOSL1, AP001107.5, ACTN3, SPTBN2, CLCF1,
ENSG00000256514, AP003419.3, RNU6-1238P, RPS6KB2, FADD, NUMA1, LRRC51, LRTOMT, LOC105369376, ENSG00000276109, ENSG00000256347, P2RY6, MIR548AL, RN7SKP297, RN7SL239P, ENSG00000255280, ENSG00000291249, ENSG00000254829, KCTD14, ALG8, KCTD21-AS1, PRCP, DDIAS, TMEM126A, ENSG00000279438,
LOC100420801, ENSG00000245552, ENSG00000255376, ENSG00000270868, RPL21P96, AP002008.1, JAML, H2AX, DPAGT1, USP2-AS1, OR8B4, ENSG00000229386, RNU6-321P, ENSG00000255027, TIRAP, VAMP1, ENSG00000255966, P3H3, MIR200CHG, C3AR1, ZNF705A, GPR19, H4C16, SLCO1B3, SLCO1B3-SLCO1B7,
CMAS, AC023510.1, SSPN-AS1, AC022509.4, ENSG00000255968, CAPRIN2, AC016957.2, AC087897.2, LOC124900322, ENSG00000257906, RAPGEF3, SLC48A1, VDR, ENSG00000269514, RND1, PRKAG1, TMBIM6, RACGAP1, SMARCD1, TMPRSS12, TAMALIN, NR4A1, ENSG00000258120, KRT18, KRT8,
EIF4B, ESPL1, MYG1, AAAS, MIR148B, AC034102.7, STAT2, ENSG00000274823, BAZ2A, ENSG00000278400, STAT6, EEF1AKMT3, AC135279.4, LINC02425, LINC02408, LINC02420, ENSG00000256077, MDM2, RNU4-65P, LOC124900332, FAABTP, RAB21, GLIPR1L2, ENSG00000286021, EEA1,
ENSG00000287454, NEDD1, TDG, UQCC6, ENSG00000288744, WSCD2, AC073575.1, LINC01234, AC009731.1, MIR1178, BICDL1, OGFOD2, ABCB9, ENSG00000256028, DDX55, SNORA9B, UBC, MIR5188, LOC100421201, RNU4ATAC12P, EEF1AKMT1, XPO4, MICU2, AL159978.1, PAN3,
LINC00426, ENSG00000229437, EPSTI1, CCDC122, LACC1, TPT1, ENSG00000170919, LCP1, LINC00563, RPL18P10, RNA5SP28, INTS6, INTS6-AS1, LINC00410, TGDS, AL161896.1, LINC03082, NAXD, PRECSIT, OR4K2, CHD8, TRAJ6, TRAJ5, PRMT5, PRMT5-DT,
SLC7A8, RNU6-1138P, RNF212B, GMPR2, NEDD8, NEDD8-MDP1, AL096870.6, HECTD1, AKAP6, EGLN3, SRP54, NFKBIA, ENSG00000258711, MAPK1IP1L, KTN1, PSMA3, PCNX4, PCNX4-DT, SLC38A6, AL133445.2, ENSG00000258689, LINC02288, ENSG00000284959, AL136040.2, GTF2A1,
GTF2A1-AS1, HISLA, PSMC1, CPSF2, NDUFB1, AL356017.1, PAPOLA, ENSG00000260806, PPP2R5C, BRF1, GABRB3, EMC4, ENSG00000280396, AC021351.1, PPP1R14D, OIP5, NUSAP1, EHD4, PLA2G4E-AS1, RNU6-353P, SORD, ENSG00000179362, GALK2, RPS13P8, TCF12-DT,
ALDH1A2, ENSG00000259285, ENSG00000259498, AC087612.1, USP3, SNX1, CIAO2A, SLC24A1, INTS14, ENSG00000259265, PAQR5, UACA, MYO9A, SENP8, PPCDC, PTPN9, IMP3, ENSG00000278991, ENSG00000259474, PSMA4, ZFAND6, ENSG00000289703, ZSCAN2, ENSG00000291212, AC021422.1,
PRC1-AS1, ENSG00000272888, ENSG00000288872, ENSG00000280304, AC087477.5, TTC23, LRRC28, LUC7L, UNKL, JPT2, SRRM2, TIGD7, ZNF75A, HMOX2, NMRAL1, RBFOX1, UBL5P4, COQ7, COQ7-DT, VPS35L, ENSG00000285303, LYRM1, DCUN1D3, ERI2, CRYM,
POLR3E, AC099482.1, GGA2, TPRKBP2, SULT1A2, AC009133.4, AC009133.2, ENSG00000280607, MIR4518, AC026471.4, AHSP, AC109462.3, AC109462.1, AC007495.1, GOT2, ENSG00000245768, LINC02141, TK2, EDC4, NRN1L, AC020978.4, NQO1, NQO1-DT, WWP2, IST1,
PSMD7, PSMD7-DT, RNA5SP431, AC092130.1, DYNLRB2, ENSG00000259867, AC099524.1, ENSG00000289733, OSGIN1, ENSG00000261471, ZCCHC14, ZCCHC14-DT, ENSG00000260443, BANP, ANKRD11, ANKRD11-AS2, ENSG00000197912, VPS9D1, MIR22, ENSG00000262810, TSR1, ENSG00000289388, ASPA, C17orf114, RNF167,
SLC25A11, PFN1, NLRP1, AC005725.1, COX10-DT, AC005703.7, AC002553.1, ENSG00000239203, FLCN, ENSG00000264187, COPS3, ENSG00000279428, ALDH3A2, TMEM11, AC061975.1, SPAG5, ENSG00000227543, NSRP1, AC104984.2, hsa-mir-423, MIR423, MIR3184, DPRXP4, DUSP14, ENSG00000289110,
SOCS7, MED1, KRT10, KRT39, KRTAP2-4, DNAJC7, ATP6V0A1, TMEM106A, ETV4, DBF4B, KIF18B, ENSG00000267334, HEXIM1, AC142472.1, MYL4, AC015674.1, NFE2L1, NFE2L1-DT, RPL9P28, AC027801.3, NME1-NME2, NME1, ENSG00000279089, LOC124904154, RNU1-108P,
RN7SL448P, PSMC5, FTSJ3, ENSG00000256826, DDX5, NOL11, SRSF2, ENSG00000279600, ENSG00000289922, EIF4A3, ENSG00000279259, ASPSCR1, SLC16A3, USP14, THOC1, ENSG00000263884, CLUL1, MYL12B, MYL12-AS1, TGIF1, ENSG00000262001, DLGAP1-AS6, ENSG00000279885, ENSG00000263627, RNA5SP450,
AP005271.1, GNAL, AP005137.2, NPC1, RN7SL97P, AC016382.1, ENSG00000279989, ZNF24, MIR4320, MBD1, FECH, NEDD4L, AC105105.1, ENSG00000266304, PLPP2, TMPRSS9, NCLN, EEF2, SAFB2, SAFB, RPL36, GTF2F1, MIR6790, TNFSF9, ENSG00000270614,
KEAP1, CCDC159, SWSAP1, AC024575.1, PRDX2, THSD8, ENSG00000266913, CASP14, CYP4F3, PIK3R2, ENSG00000268173, GDF15, ELL, POP4, ZFP30, SIRT2, NFKBIB, AKT2, PLD3, COQ8B, ITPKC, RPS19, APOC1, APOC1P1, ERCC1,
SLC1A5, CARD8, CARD8-AS1, SULT2B1, SACK1E, LOC105372432, SNORD32A, RNU6-841P, AC011473.1, SIGLEC9, LENG8, AC010327.5, AC010327.7, ZNF444, AC005261.3, ZNF543, RNF225, SH3YL1, TMEM18, ENSG00000283766, EIPR1, ENSG00000289136, ODC1, SNORA80B, AC012456.2,
GEN1, AC023137.1, HS1BP3, ENSG00000235497, SF3B6, FAM228B, DNAJC27, DNAJC27-AS1, ENSG00000289567, AC074011.1, CLIP4, YPEL5, AL121652.1, RNU6-951P, LINC02613, SRSF7, GEMIN6, RNU7-81P, RTN4, RNU6-634P, PPP4R3B, RNU6-1145P, AC092155.1, EHBP1, RPS20P9,
ENSG00000260101, SPRED2, AAK1, PCBP1, PCBP1-AS1, ENSG00000235035, ENSG00000289463, DYSF, SFXN5, STAMBP, INO80B, INO80B-WBP1, ANKRD39, ACTR1B, LOC124900516, AC007278.1, LIMS1, GCC2-AS1, ACOXL-AS1, AC017002.6, ENSG00000225496, PAX8, AC104653.2, INSIG2, ENSG00000265451,
RNU4ATAC, FAM168B, ZRANB3, UBXN4, ENSG00000224231, LOC124900532, RIF1, ARL5A, AC013731.1, RNA5SP108, SCN9A, DHRS9, TLK1, NFE2L2, ENSG00000237298, ENSG00000286980, STAT4-AS1, CLK1, RNU6-762P, CASP8, WDR12, NBEAL1, Vault, AC007038.2, MREG,
TNS1, ENSG00000236445, STK16, GLB1L, AC009955.2, MFF, PSMD1, UGT1A1, ENSG00000286307, AC023787.1, TBC1D20, UBOX5, FASTKD5, AP5S1, LOC124900464, CRLS1, SNX5, MGME1, RNU2-56P, DZANK1, POLR3F, LOC124904880, GZF1, LOC124904965, ENSG00000286117,
POFUT1, PLAGL2, BPIFA1, NECAB3, AL121906.1, AHCY, EDEM2, ENSG00000235214, AL035420.1, NORAD, RAB5IF, ENSG00000228234, SNORA71C, AL049812.2, RNU6-743P, SGK2, HNF4A-AS1, DDX27, ZNFX1, ZFAS1, SNORD12C, ENSG00000274760, ENSG00000277830, SNORD12, SNORD12B,
ENSG00000277967, SPATA2, AL161937.1, LINC01275, LINC01270, AL035541.1, ADRM1, AJ009632.2, LINC00320, ENSG00000156273, GRIK1-AS3, AP000254.2, CFAP298, CFAP298-TCP10L, LINC01426, ENSG00000214889, CBR3-AS1, AP001043.1, AP001053.1, ITGB2, COL18A1-AS2, PCBP3, C21orf58, ENSG00000234121, LOC101929372,
GNB1L, RTL10, ENSG00000289960, DGCR6L, AC007663.3, RNY1P9, ENSG00000275361, ENSG00000254308, ENSG00000211643, ENSG00000253779, ENSG00000253546, IGLV3-16, RN7SL263P, RPS3AP55, AC000035.1, ENSG00000289888, OSBP2, ENSG00000232073, GTPBP1, RPL3, SNORD43, AL035658.1, EP300-AS1, TTLL1, PRR5,
LOC124905134, TBC1D22A, BHLHE40-AS1, THUMPD3, AC026191.1, THUMPD3-AS1, NUP210, ENSG00000235629, ENSG00000226427, CNOT10, RN7SL296P, MLH1, EPM2AIP1, LRRFIP2, ENSG00000237982, AC092053.6, AC099541.1, SS18L2, C3orf86P, TREX1, MIR4271, INKA1, TRAIP, IQCF1, ENSG00000280422,
SNORD19C, SNORD19B, ITIH4, SELENOK, ENSG00000289063, ENSG00000240708, AC012557.1, MITF, AC104633.2, GABRR3, CLDND1, CLDND1-AS1, SENP7, NXPE3, MYH15, ZBTB20, NR1I2, FBXO40, 7SK, ENSG00000280042, TPRA1, NEK11, ENSG00000289118, U2SURP, U2SURP-AS1,
RPS17P10, ENSG00000279320, LOC124909496, RNF13, LINC01998, ENSG00000289524, AC018545.1, P2RY1, MME, RSRC1, IFT80, SMC4, ENSG00000260572, TERC, Telomerase-vert, EIF5A2, AC061708.1, TMEM212, FNDC3B, ABCC5-AS1, AC131235.3, AP2M1, ABCF3, AHSG, ENSG00000225742,
RPL31P22, SDHAP2, NAA50P2, NCBP2, NCBP2AS2, AC139887.1, SLC26A1, AC078852.2, ENSG00000283219, LOC105374524, PI4K2B, SEPSECS, ENSG00000281501, CCKAR, ARAP2, ARAP2-AS1, RPL21P45, TLR6, AC108471.3, PGBD3P4, CORIN-AS1, SRD5A3-AS1, ENSG00000286664, LOC100422188, ENSG00000251101,
ANKRD17, LIN54, RMP24P1, HELQ, MRPS18C, PLAG1P1, WDFY3, RNU6-34P, OSTC, ANK2, SEC24D, ENSG00000250322, AC078850.2, SLC7A11, ENSG00000145391, TTC29, AC097375.5, TRIM2, ENSG00000288637, CLCN3, AC020551.1, AC074194.1, ENSG00000249539, TRIP13, LOC124901168,
LINC02226, MIR4458HG, AC091965.1, LOC100419318, ENSG00000226432, PGBD3P2, AC008957.2, CARD6, OXCT1, FBXO4, RPSAP38, ANXA2R, ANXA2R-AS1, PELO-AS1, HSPB3, CDC20B, GPBP1, ENSG00000289152, LOC101928505, PDE4D, PART1, ENSG00000273701, ENSG00000275634, ENSG00000229666, MAST4,
ENSG00000248884, SLC30A5, ENSG00000249293, NSA2, GFM2, TBCA, LINC01339, CAST, LINC02200, RNU4ATAC13P, CSNK1G3, ENSG00000288766, AC008588.1, ENSG00000235775, LINC02863, ENSG00000288758, RN7SL541P, ENSG00000280420, ENSG00000164616, CDC25C, HSPA9, PURA, AC005753.3, LARS1, RBM27,
RBM27-POU4F3, ENSG00000230551, SMIM3, LINC01470, LARP1, ENSG00000249738, RNU6-168P, ENSG00000289702, ATP6V0E1, ENSG00000253428, UIMC1, GMCL2, HNRNPAB, ENSG00000289390, AC008659.1, CANX, SNORD96A, GMDS-DT, ENSG00000280423, MIR4645, PHACTR1, ENSG00000232947, E2F3, CARMIL1, TRIM38,
H3C2, H2AC7, H2BC7, ENSG00000282988, H4C7, H4C8, ENSG00000289447, BTN2A3P, LOC105374989, ENSG00000237154, AL031118.1, H3C10, ZSCAN31, ENSG00000289467, ENSG00000290051, MAS1L, LOC124900227, HLA-E, PRR3, GNL1, PPP1R10, MRPS18B, ENSG00000225851, AIF1, ENSG00000227198,
ENSG00000289637, HLA-DOB, HCG25, ENSG00000289975, FKBP5, SRPK1, CDKN1A, DINOL, TBC1D22B, TMEM217, TMEM217B, GLO1, CCND3, PEX6, DNPH1, SLC22A7, MAD2L1BP, RPL36P10, CYP39A1, SLC25A27, CRISP1, GSTA2, GSTA1, GSTA4, RN7SK,
LOC128092246, LINC01564, ENSG00000218834, IMPG1, BCKDHB, LINC02542, LYRM2, NDUFAF4, ENSG00000284999, RNU6-653P, FEM1AP3, ENSG00000288916, ENSG00000289198, ENSG00000287933, DSE, TSPYL1, ENSG00000234117, PLN, THEMIS, STX7, RN7SL408P, SGK1, AL596188.1, MTFR2, RPL7AP37,
ENSG00000220412, LINC02539, LOC124900217, LINC01625, LOC102723690, FUCA2, ENSG00000257065, SF3B5, ENSG00000288551, RNA5SP222, AL138916.1, ENSG00000289851, GINM1, RAET1E-AS1, ARID1B, LPAL2, ENSG00000274903, LOC101929460, AL135910.1, LINC00242, PSMB1, TBP, ZFAND2A, ZFAND2A-DT, GNA12,
AP5Z1, TNRC18, AC092171.4, ENSG00000290091, ANKRD61, C1GALT1, AC004982.1, RPA3, UMAD1, ENSG00000283549, AC004879.1, PHF14, TAS2R2, CRPPA, RN7SL542P, IL6, IL6-AS1, CCDC126, ENSG00000290025, ENSG00000196295, EPDR1, FASTKD4, AC020743.2, SEC61G, VN1R32P,
TPST1, YWHAG, ENSG00000289996, AC002064.2, SEM1, ENSG00000223402, ZSCAN25, LOC105375440, ENSG00000243193, IFRD1, LOC107986837, ENSG00000279086, CAV2-DT, ENSG00000004866, ENSG00000275359, ENSG00000277583, LSM8, AC000372.1, ENSG00000280347, AC018638.7, LINC-PINT, MKLN1, EXOC4, ENSG00000235967, SLC35B4,
AKR1B10, TMEM140, AC083862.2, LUC7L2, FMC1, FMC1-LUC7L2, AC073878.2, AC004918.4, KEL, AC006974.1, ENSG00000234565, AC073314.1, ENSG00000288997, CHPF2, ENSG00000272661, RHEB, ENSG00000239911, LINC01287, LMBR1, DNAJB6, ARHGEF10, AC079200.1, ENSG00000227203, ENSG00000283402, LPL,
TRIM35, PTK2B, RNU6-323P, GOLGA7, ANK1, ENSG00000289514, POLB, THAP1, ENSG00000286837, ENSG00000248347, ENSG00000253817, SPIDR, RNU6-519P, RNA5SP531, ENSG00000253455, ENSG00000253702, RP1, ENSG00000288041, AC120042.1, MIR124-2HG, ADHFE1, ENSG00000285791, AC009879.4, C8orf44, ENSG00000247570,
LACTB2, XKR9, ENSG00000285579, STAU2, ENSG00000276673, LINC02849, CALB1, CIBAR1, CIBAR1-DT, CFAP418, CFAP418-AS1, RPL19P14, ENSG00000202360, AP003469.3, RNU7-84P, SLC30A8, ENSG00000253227, TMEM65, RN7SL329P, PVT1, RPL23AP56, CHRAC1, PTK2, RNA5SP278, ENSG00000253266,
EEF1D, TIGD5, SACK1H, MIR4664, SPATC1, LOC124902108, RPL7AP47, SMNP, AL451137.2, RPL36AP34, AL589642.2, RNU4ATAC11P, VCP, GNE, TJP2, MAMDC2-AS1, ZFAND5, TMC1, GCNT1, RMI1, ENSG00000289123, NOL8, OGN, ERCC6L2-AS1, ERCC6L2,
CDC14B, MIR6854, MSANTD3, AL390962.1, RGS3, AMBP, ENSG00000274755, OR1J1, RNY1P15, NR6A1, GOLGA1, GPRACR, RPL7A, TMSB4X, ENSG00000288817, PIR, MIR23C, H2AL1MP, USP9X, DDX3X, ENSG00000288759, ENSG00000279155, MTMR8, HEPH, ENSG00000231356,
ZMYM3, NONO, RNU2-68P, ENSG00000271157, ENSG00000275320, DRP2, GLA, HNRNPH2, SERPINA7, RBM41, VSIG1, AC000113.1, LOC105373314, ETDC, MCF2, IKBKG, GAB3, LINC01409, ENSG00000291215, AURKAIP1, ATAD3A, CDK11A, ENSG00000227775, TNFRSF14, AL805961.1,
RPL22, ICMT, ICMT-DT, ACOT7, AL031848.2, NOL9, TAS1R1, EIF2S3P1, RNA5SP40, LZIC, NMNAT1, AL357140.2, RNU6-37P, PGD, CENPS, CENPS-CORT, AL139424.1, DFFA, DISP3, FBXO44, FBXO2, AGTRAP, MIIP, DHRS3, AC254633.1,
ENSG00000288927, AADACL4, CASP9, HSPB7, BX284668.6, MRTO4, EMC1, SLC66A1, AKR7A2, ENSG00000158747, MICOS10, MICOS10-DT, ENSG00000270136, ENSG00000226396, ENSG00000226664, AL139254.3, SH2D5, AL663074.1, MIR1256, LINC00339, LINC01635, ENSG00000289694, C1QC, C1QB, LUZP1,
ENSG00000289014, GALE, SRSF10, MYOM3, AL445648.1, RSRP1, AL031432.3, RHCE, MACO1, MTFR1L, AL020996.1, PAFAH2, PDIK1L, ENSG00000289452, ARID1A, AL512408.1, ENSG00000290006, SFN, NR0B2, SYTL1, IFI6, PPP1R8, ENSG00000286433, SCARNA1, RPA2,
ENSG00000270605, AL353622.2, ENSG00000229820, SNHG12, SNORA16A, TAF12, ENSG00000229388, GMEB1, EPB41, ENSG00000237329, SNRNP40, ZCCHC17, AL451070.1, TINAGL1, ENSG00000229167, ENSG00000229259, ZBTB8A, RBBP4, TSLIG1, NHSL3, S100PBP, YARS1, RNF19B, C1orf216, ADPRS,
TRAPPC3, MAP7D1, MRPS15, MACF1, TRIT1, CAP1, ENSG00000231296, AL031289.1, ENSG00000272145, MIR30C1, AC119677.1, CTPS1, LOC124904158, ENSG00000288955, CDC20, CDC20-DT, ELOVL1, ENSG00000288772, IPO13, ENSG00000288573, DPH2, ENSG00000226804, RNU5D-1, PLK3, DYNLT4,
BTBD19, ENSG00000290041, TESK2, ENSG00000288208, PRDX1, AKR1A1, COX7BP4, ATPAF1, STIL, CMPK1, ENSG00000235105, LINC01562, RN7SL788P, ORC1, PRPF38A, RNU2-30P, LOC100652967, TTC22, LINC01767, JUN, ENSG00000290013, ENSG00000237352, AL592431.2, HOOK1, ENSG00000234784,
RNU7-80P, ANKRD13C, ANKRD13C-DT, CRYZ, TYW3, RNU6-161P, ENSG00000213561, RNU6-1102P, IFI44L, ADGRL4, AL157944.1, AL035706.1, TTLL7, PRKACB, SPATA1, GNG5, DNAI3, SYDE2, SH3GLB1, LMO4, GTF2B, ENSG00000235308, LRRC8B, AL596214.1, LRRC8C-DT,
LRRC8D, ENSG00000272931, RN7SKP272, ENSG00000232882, CDC7, TGFBR3, GFI1, ENSG00000223896, EVI5, RN7SKP123, DNTTIP2, ABCA4, AC093117.1, CNN3, DPYD, PALMD, AGL, LRRC39, AL589990.1, VAV3, ENSG00000227832, HENMT1, AL160171.1, STXBP3, AL356488.2,
SCARNA2, MYBPHL, PSMA5, EPS8L3, CSF1, RBM15, RBM15-AS1, LAMTOR5, LAMTOR5-AS1, KCNA2, RNU6-792P, RAP1A, DDX20, LOC101928718, ENSG00000261595, RPS2P14, PHTF1, SIKE1, VANGL1, CASQ2, REG4, SEC22B, RNVU1-2A, RNVU1-31, LIX1L-AS1,
RBM8A, ENSG00000280778, ENSG00000289565, TXNIP, HJV, LOC124904613, ACP6, RNVU1-22, RNVU1-3, ENSG00000206828, LINC00869, SF3B4, OTUD7B, CA14, AC242988.1, MRPS21, PRPF3, RPRD2, GOLPH3L, MINDY1, CDC42SE1, MLLT11, ZNF687, ZNF687-AS1, MIR554,
OAZ3, AL589765.2, LELP1, S100A9, SNAPIN, INTS3, AL513523.4, MIR6737, AL358472.4, CREB3L4, AL358472.3, PMVK, AL451085.1, TRIM46, KRTCAP2, ENTREP3, DAP3, YY1AP1, RIT1, ARHGEF2, ARHGEF2-AS1, LOC105371729, TMEM79, SMG5, GLMP,
ENSG00000289593, SH2D2A, LINC02772, FCRL4, ENSG00000236257, OR10X1, AIM2, RPL27P2, TAGLN2, DCAF8, DCAF8-DT, COPA, NCSTN, CD84, F11R, KLHDC9, APOA2, TOMM40L, NR1I3, LOC100422526, ENSG00000224358, UCK2, Z99943.1, ENSG00000250762, ENSG00000227722,
LINC00626, AL031726.2, LINC00970, ENSG00000234604, SLC19A2, Z99572.1, LOC101928628, PRRC2C, DNM3, C1orf105, DARS2, CENPL, RC3H1, RC3H1-DT, RABGAP1L, RABGAP1L-DT, RNU6-307P, COP1, ENSG00000236021, LINC01741, ENSG00000224620, CEP350, AL353708.1, ENSG00000289573, DHX9,
ENSG00000287808, SMG7, SMG7-AS1, IVNS1ABP, ENSG00000273004, ENSG00000232212, SCARNA18B, CDC73, ENSG00000228167, ZBTB41, ENSG00000290127, ENSG00000232824, TNNT2, RNPEP, ELF3, ENSG00000234678, AL691482.3, AC104463.1, ENSG00000231547, PPFIA4, DSTYK, LEMD1, NUCKS1, EIF2D, IL19,
YOD1, ENSG00000227887, ENSG00000231648, UTP25, AL022397.1, LOC124904503, RNU5A-8P, ENSG00000226986, AC092017.4, RCOR3, NEK2, NEK2-DT, DTL, INTS7, MIR3122, ENSG00000226036, ENSG00000235182, FLVCR1, FLVCR1-DT, USH2A-AS2, GPATCH2, SPATA17, TGFB2-OT1, ENSG00000228536, SLC30A10,
RAB3GAP2, HHIPL2, TAF1A, TAF1A-AS1, MIA3, FBXO28, WDR26, EPHX1, SDE2, ENSG00000289341, ACBD3, CDC42BPA, ZNF678, JMJD4, SNAP47, LOC105373289, ARF1, MIR3620, MRPL55, IBA57-DT, IBA57, TRIM11, AL139288.1, H2BC27P, ENSG00000183929,
ABCB10, TRIM67, TSNAX, TSNAX-DT, TSNAX-DISC1, ENSG00000287856, RN7SL299P, SIPA1L2, MAP10, AL360006.1, ENSG00000228044, LINC01132, ENSG00000289377, AL732292.2, TOMM20, RPL23AP23, GNG4, LGALS8, LGALS8-AS1, MTR, CHRM3-AS2, KMO, EXO1, ENSG00000288723, RPL23AP20,
COX20, BX323046.2, RNU6-999P, RPL7AP82, ENSG00000227953, AHCTF1, FGFR3P6, GCSAML, ENSG00000271701, WDR37, IDI1, ENSG00000231743, PITRM1, ENSG00000289994, AL513303.1, MIR6078, MANCR, AKR1E2, LOC124900291, ENSG00000225418, AL355303.1, ENSG00000291045, ENSG00000242147, IL15RA, RBM17,
LOC105376387, RNU6-535P, AL583859.3, ORMDL1P1, ENSG00000289920, UPF2, SEPHS1, ENSG00000289585, AL355870.1, CDNF, VIM, VIM-AS1, ENSG00000234961, TMEM236, NSUN6, MLLT10, SKIDA1, LINC00836, ENSG00000289350, ENSG00000284951, ACBD5, AL160291.1, SVIL-AS1, LOC105376473, AL353796.1
